cycloheximide BOSS
Homo sapiens, Enrichr library DSigDB

Set type: genes related to a drug: targets, kinase assay hits, perturbation signatures and literature links
Resource: http://tanlab.ucdenver.edu/DSigDB/DSigDBv1.0/

Genes (122):
ABCA1, AHR, AKR1B1, AR, ATAD5, ATP1B1, ATP8A2, AURKB, BCL2, BCL2L1, CASP3, CASP8, CASP9, CBL, CBLL2, CBX8, CCNB1, CDK1, CDT1, CFTR, CYCS, CYP19A1, CYP2C8, DAND5, DDR2,
DECR1, EDN1, EEF2, EGF, EGFR, EIF4A1, EPAS1, EPHB2, ERC2, EREG, ESR1, F9, GLP1R, HDAC2, HEBP1, HIF1A, HMOX1, HPD, HSF1, HSP90AA1, HSPA4, IDE, IDH1, IFNA1, IGFBP1,
IL1B, IL6, INS, IRF6, ISYNA1, LEP, LNPEP, MAP3K1, MAPK3, MDM2, MDM4, MITF, MMP2, MMP9, MMVP1, MPO, MTG1, MTOR, NCOA1, NCOA2, NCOA3, NFE2L2, NFKB1, NFKB2, NLRP3,
NOD2, NONO, NR2E3, NR2F2, NR3C1, NR5A1, NR5A2, NSG1, OPTN, PCNA, PLAU, POLD4, PPARD, PPARG, PRDX2, PRNP, PRRT2, PTGS1, RAC1, RAF1, RIPK1, RIPK2, RNASEH2A, ROCK1, ROS1,
SETD2, SGSM3, SLC25A20, SLC2A4, SLC7A1, SMAD3, SPARC, STAT1, STAT3, STK33, TAOK1, TAS2R62P, TDP1, TNF, TP53, TRAPPC9, TYRP1, UBE2K, UPF1, VDR, VEGFA, YWHAG
